aplasia/hypoplasia involving the vertebral column
Homo sapiens, Harmonizome dataset HPO Gene-Disease Associations

Link: http://compbio.charite.de/hpoweb/showterm?id=HP:0008518
Set type: phenotype
Association: gene-phenotype associations by mapping disease genes to disease phenotypes
Measurement: association by data aggregation

Genes (36):
- FLNB (filamin B)
- INPPL1 (inositol polyphosphate phosphatase like 1)
- DYM (dymeclin)
- GLB1 (galactosidase beta 1)
- ACVR1 (activin A receptor type 1)
- FANCB (FA complementation group B)
- COMP (cartilage oligomeric matrix protein)
- SUMF1 (sulfatase modifying factor 1)
- FUCA1 (alpha-L-fucosidase 1)
- GNPTAB (N-acetylglucosamine-1-phosphate transferase subunits alpha and beta)
- TRAPPC2 (trafficking protein particle complex subunit 2)
- SLC26A2 (solute carrier family 26 member 2)
- GALNS (galactosamine (N-acetyl)-6-sulfatase)
- NFIX (nuclear factor I X)
- RAB33B (RAB33B, member RAS oncogene family)
- MNX1 (motor neuron and pancreas homeobox 1)
- RPS19 (ribosomal protein S19)
- EIF2AK3 (eukaryotic translation initiation factor 2 alpha kinase 3)
- NSDHL (NAD(P) dependent 3-beta-hydroxysteroid dehydrogenase NSDHL)
- NOG (noggin)
- GUSB (glucuronidase beta)
- SOX9 (SRY-box transcription factor 9)
- IDUA (alpha-L-iduronidase)
- SOX2 (SRY-box transcription factor 2)
- TRPV4 (transient receptor potential cation channel subfamily V member 4)
- FUZ (fuzzy planar cell polarity protein)
- POC1A (POC1 centriolar protein A)
- ARSB (arylsulfatase B)
- ROR2 (ROR family WNT receptor 2)
- PRKAR1A (protein kinase cAMP-dependent type I regulatory subunit alpha)
- DDR2 (discoidin domain receptor tyrosine kinase 2)
- FGD1 (FYVE, RhoGEF and PH domain containing 1)
- COL11A1 (collagen type XI alpha 1 chain)
- VANGL1 (VANGL planar cell polarity protein 1)
- COL2A1 (collagen type II alpha 1 chain)
- LBR (lamin B receptor)
